Set: proximal muscle weakness
Species: Homo sapiens
Database: Harmonizome dataset HPO Gene-Disease Associations
Description: A lack of strength of the proximal muscles. (Human Phenotype Ontology, HP_0003701)
Link: http://compbio.charite.de/hpoweb/showterm?id=HP:0003701
Set type: phenotype
Association: gene-phenotype associations by mapping disease genes to disease phenotypes
Measurement: association by data aggregation

Genes (106):
AARS1, ACTA1, ANO5, ASAH1, BICD2, BIN1, CAV3, CAVIN1, CFL2, CHCHD10, CHKB, CHRNA1, CHRNB1, CHRND, CHRNE, CNBP, COL6A1, COL6A2, COL6A3, COL9A3, COQ8A, CRYAB, DAG1, DES, DMD,
DNA2, DNAJB2, DNAJB6, DNM2, DOK7, DPAGT1, DYNC1H1, DYSF, EGR2, FHL1, FKRP, FKTN, FLNC, GAA, GAN, GATM, GDAP1, GFPT1, GNE, HINT1, HSPB1, INF2, KARS1, KIF1B, LAMP2,
LARGE1, LBR, LDB3, LMNA, LRSAM1, LYST, MFN2, MPZ, MTAP, MTMR2, MUSK, MYH7, MYOT, NEB, NEFL, OAT, OPA1, PABPN1, PLEC, PLEKHG5, PMP22, PNPLA2, POLG, POMGNT1, POMT2,
PRKACA, PRX, RAB7A, RAPSN, RBCK1, RYR1, SBF2, SELENON, SGCD, SGCG, SLC52A3, SMCHD1, SMN1, STIM1, SYNE1, SYNE2, TCAP, TFG, TK2, TMEM43, TNXB, TPM2, TPM3, TRAPPC11, TRDN,
TRIM32, TRPV4, TTN, TWNK, VAPB, VCP
